arrhythmogenic right ventricular dysplasia 9
Homo sapiens, Alliance of Genome Resources disease annotations

An arrhythmogenic right ventricular dysplasia that has material basis in heterozygous mutations in the PKP2 gene on chromosome 12p11.

Identifier: DOID:0110077
Synonyms: arrhythmogenic right ventricular cardiomyopathy 9; arrhythmogenic right ventricular cardiomyopathy, type 9; ARVC9; ARVD9; familial arrhythmogenic right ventricular dysplasia 9
Parent terms: is a arrhythmogenic right ventricular cardiomyopathy; is a autosomal dominant disease
Evidence codes: IAGP association of genotype and phenotype

Associated genes (1):
- PKP2 (plakophilin 2): implicated, IAGP
